Organism: Homo sapiens
Source: Rat Genome Database disease ontology annotations
Evidence codes: IAGP association of genotype and phenotype

Genes annotated directly (5):
- FBXL4 (F-box and leucine rich repeat protein 4): IAGP from ClinVar PMID:23993193
- GATA6 (GATA binding protein 6): IAGP from ClinVar PMID:25741868
- MT-TL1 (mitochondrially encoded tRNA leucine 1 (UUA/G)): IAGP from ClinVar PMID:10799437
- PC (pyruvate carboxylase): IAGP from ClinVar PMID:28492532; IAGP from ClinVar PMID:32581362
- PPP1R12B (protein phosphatase 1 regulatory subunit 12B): IAGP from ClinVar

Further genes annotated to more specific terms (2):
DLD LARS2

Disease: Congenital Infantile Lactic Acidosis
Identifier: DOID:9004872
Synonyms: CONGENITAL LACTIC ACIDOSIS
Parent terms: is a lactic acidosis
Child terms with annotated genes: dihydrolipoamide dehydrogenase deficiency (1); HYDROPS, LACTIC ACIDOSIS, AND SIDEROBLASTIC ANEMIA (1)
